acetoacetyl-CoA hydrolase activity
Macaca mulatta, Gene Ontology annotations

Catalysis of the reaction: acetoacetyl-CoA + H2O = acetoacetate + CoA + H+.

Identifier: GO:0047603
Parent terms: is a acyl-CoA hydrolase activity
Aspect: molecular function
Evidence codes: IEA electronic annotation

Genes annotated directly (1):
- ACOT8 (acyl-CoA thioesterase 8): enables, IEA
